Factor: ZFX (zinc finger protein X-linked)
Organism: Homo sapiens
Source: GTRD 20.06 (part 2 of 6)
Method: at least one ChIP-seq meta-cluster of the factor in the promoter, -1000 to +100 bp from the transcription start site

Bound genes, continued:
TENT2, CFAP73, ENSG00000203441, RDH13, CTIF, ZSWIM7, CCDC68, SMARCB1, DGKE, MTND3P8, XPC, LOC105372705, MBNL1, EPHA4, RNF144B, MGAT3, ZCRB1, FAM111B, FTSJ3, ANKRD54, ZNF513, SMC3, XRN2, SLC75A1, PEA15,
NAGA, RBM4, FLJ30679, FAM131A, RRAGD, DNMT3B, OXR1, PCNX4, ILF3, COASY, AC097639.1, TSACC, PHGDH, PRR12, B3GNT2, CDC14B, ATMIN, LPCAT4, MICU2, ENSG00000247324, AL354977.2, BTNL9, RPS12P2, ADARB1, AFAP1L1,
ENSG00000272741, PPP6R1, CDCA3, BAG6, GRAMD4, TMEM238, ENHO, ERICH6-AS1, ATP1B1, AC017083.1, ILK, CAPN5, ENSG00000236153, RPLP0, S100A10, ERI3, CXorf49C, ENSG00000254367, SAPCD2, MIATNB, MLH1, COA5, ATP5F1A, TNIP1, SIM1,
PPFIBP2, FBXO30, HEXD, ENSG00000231920, AC245041.2, ENSG00000226944, FCRLA, AL133467.2, ZNF45, NME9, VPS37A, ZNF621, SEC24B-AS1, ARMC8, AC092295.1, CDC50A, BRIP1, LINC01291, ENSG00000261886, DUSP14, AMFR, IRAG1-AS1, DNAH8, KCTD14, RAB5A,
GRHL2, BROX, F2RL3, SLC20A2, UBA52, AC073842.2, LOC100996660, SYVN1, AC020551.1, GNPDA1, SLAIN2, RXFP4, SLC28A2-AS1, SLC8B1, CFAP298-TCP10L, ENSG00000280329, AL033504.1, EHF, ENSG00000283233, ENSG00000233695, CIAO3, ATP6V0A2, EXOSC10, ZNF92, PPP1R21,
RNF19A, METTL23, ENPP1, SPATA13, DMTF1, ADTRP, SLC22A5, AC105137.2, FAM228B, MEF2D, ENSG00000229247, RAB7A, SYF2, ABO, ZHX1, CDC27, HINT2, ENSG00000254481, TRMT10C, RPS13, WAC, SGK1, ARID1A, ENSG00000267188, TIGD7,
CCDC92, ZNF892, BMP4, LSP1, GTF3C5, AC112693.3, COA7, ENSG00000281348, ENSG00000275468, ENSG00000253894, PRR3, TSC22D1-AS1, SPATA13-AS1, PILRA, RASD2, C6orf89, FANCI, SLC41A1, TELO2, NSDHL, OCIAD1, ENSG00000260657, ENSG00000259687, TIGD4, EMSY-DT,
MACO1, BCL2L13, ST20-MTHFS, CHD8, TXNL4B, DOCK2, CBX6, NLRP14, MTSS2, ARNT2-DT, SUCLA2-AS1, DUSP16, DNAJC22, ALDH9A1, AC026368.1, AMN1, MYOM2, ENSG00000278966, ENSG00000272980, ENSG00000278055, JPT1, FAM169A, CIRBP, CDC37L1-DT, LSAMP,
RANBP2, MRM2, WDR24, AC019131.1, PGP, PEDS1, ATAD5, RHOG, STAP1, PTCD2, MPZL2, CRYZ, RNU6-254P, AL662844.4, CDKN2B-AS1, ENSG00000272562, FAM86C2P, ENSG00000276100, TIMM10B, DKC1, ENSG00000273654, TCF3, ENSG00000249740, LINC03100, PSAT1P3,
MPI, PTK2, ENSG00000177738, VTRNA1-1, NARS2, AC100781.1, FTL, RPS16P8, AKAP19, RAB3IP, EFHB, GDPGP1, PPP1R17, FIG4, RAB2B, SLC23A1, AKIRIN2, ABRAXAS1, ENSG00000278020, NOXO1, CCNG1, RUSC1-AS1, B2M, CBFA2T2, CLOCK,
FGFRL1, HNRNPAB, ELL3, RNU1-64P, ENSG00000137843, TCEA1, RPL29, NDUFS8, ZNF56P, AC025442.1, ENSG00000229947, DDX47, PSAP, PCLO, CCDC134, UBIAD1, MGME1, C15orf61, CIAO2A, ENSG00000223935, NQO1, CSE1L-DT, ASPNAT, MPP3, MINDY2,
C11orf98, NHLRC2, ENSG00000258881, RPL24P7, EIF2AP3, ENSG00000261485, GSPT1, KIAA1755, C3orf38, UGDH, LOC105372971, AC005332.1, LINC01511, COMT, MDGA1, ARMCX5, VPS51P10, PNMA2, MSC, PCDH10, KBTBD3, ARID5B, ENSG00000271938, CNOT6L, GET4,
ENSG00000268790, RAPH1, DCAF17, NHLRC1, AL358473.1, EFNA3, AGL, MIR1258, POP5, RFC5, H3-3A, ENSG00000279369, CHCHD10, MFNG, LINC02236, HSPB6, OAZ1, NOC3L, TCERG1, HOXA6, SMARCE1P7, AAMP, ATP8B2, MCRS1, ZHX3,
NME4, FRMD8, LRRC41, DEPDC7, SLC9B2, AVPR1B, FBXO46, YME1L1, LINC01778, SNORD28, ARID5A, HAUS4, TAMM41, EFCAB7, PRDM10-DT, ENSG00000267422, CNOT12, PPA2, CCDC142, ARRDC4, CRIP1, LOC347097, ENSG00000236643, MRPL14, GET1,
AC090617.2, LINC00898, ATG9A, DNAJC9, NFIL3, HK1, TNR, ZC2HC1C, ERCC6L2, BTBD3, CDC45, SEC23B, PGM5P2, ENSG00000181511, PELP1-DT, TAGLN2, AC021016.3, RANBP17, GUSBP1, KLHL29, LARP4B-DT, INTS13, DNER, NT5DC1, MIR3661,
AC104564.3, MAGEF1, ITPKB, YWHAB, MLPH, POMP, LINC00471, SRSF8, ENSG00000279140, HSBP1, ETV2, NPTN, AC092720.1, EED, HIBCH, HS1BP3-IT1, ENSG00000224441, AC116021.1, AK3P3, SEMA4C, RNU6-575P, HS6ST3, BFSP1, EBNA1BP2, NXF1,
C1orf74, USP44, NUDT16-DT, HTR7, ENSG00000236894, SYAP1, RTL8A, ENSG00000217825, P2RY6, HNRNPUL2, SLC9B1, ANKRD26P4, KMT2D, MIR2113HG, SNORA57, LOC101927845, AC004803.1, RAD9B, MCM2, ENSG00000268751, PLSCR1, TMEM126B, SIPA1L3, AC084125.4, JADE3,
SAP18, PTMA, LINC01978, ZNF564, RPL23P5, RPL32, ZNF770, TMED10, RPL17P39, SELENOS, EIF3G, BLCAP, WASHC2A, PIWIL4-AS1, PROX1, LPGAT1, SLC6A4, ISG15, ACOX3, SF3B4, PPM1G, TCF7, PIK3CA-DT, HPN, IFT43,
APOBEC3H, DNM1L, DLGAP1-AS5, PLEKHA3, PGA3, RN7SL456P, H1-2, WDR74, SNORD84, ABHD1, ENSG00000254780, ZNF141, RILP, BET1, SHISA8, MED26, SPIN2B, ST3GAL5, SMAP1, CKLF, ENSG00000238042, CDC16, NCF4, ENSG00000206417, ARFGAP3,
HOXB6, PLSCR3, CAMK2N1, ENSG00000268133, H2AC21, ATP5F1C, ADGRG1, ZMYND8, CORO2B, MOSMO, SLC17A5, STRADA, SELENOP, SETD2, GINS3, TTLL7, APOL3, PLEKHA8, ATP6V0E2-AS1, MYO18B, PHF10, HMGB1, PPP2CA, ABTB3, LINC00881,
PBLD, TRIM27, RPUSD1, AL008635.1, PAK1, FCRL6, ENSG00000227492, DLGAP1-AS6, VASN, MAN2B2, BCORL1, XRRA1, DIAPH3, RABGEF1, ADCK2, C10orf67-AS1, SLC16A9, ENSG00000282527, HMGCR, NKTR, PRPF18, TMEM185B, BRPF1, ENSG00000250938, ZNF442,
NDUFA3, ZNF652-AS1, PRSS8, RGSL1, ENSG00000264689, AC110285.6, RAB3IP-DT, PARP12, CHKA, SPATA2L, AKAP17A, TMEM39A, RUVBL2, NAALADL2, NELFB, GPR199P, TENT4A, PRMT2IP, ENSG00000258038, STAG2, CLDN23, ENSG00000132204, CEP57L1, ENSG00000261202, SNAP91,
GJA3, LSM7, DCP2, SEMA4B, BCS1L, STK4-DT, CPSF3, TTC6, SRD5A3-AS1, IBA57, EHD3, ZNF384, BIRC5, HSPBAP1, ZNF286A, PAXIP1, GOT1, AC090948.1, AARD, ZNF718, THRAP3, CHCHD7, NKAPL, SEPTIN9, LINC02863,
AC018926.2, AC010205.1, MED13, PGLYRP2, LRRC8C, EPOR, PSMC6, GGPS1, LOC124909376, HJV, ENSG00000279446, ZFHX3-AS1, LPIN1, STIP1, TCF25, DEFA1, RPL27, LOC101929718, STOM, MCM3, SLC25A5, ENSG00000256100, WASHC4, LTAP1, IQCH-AS1,
ENSG00000267179, MAGIX, EIF2AK3-DT, RAP1B, POU3F2, ENSG00000236857, RHOC, AC092944.1, LINC00570, LINC02722, IMMP1L, STX7, ZNF77, ZBTB14, PRPF40A, RIOX2, TMEM256, BLTP3B, HDIP1, NFATC2IP, ZNF337-AS1, CRISPLD1, PMS2P4, IRF8, ZNF229,
NFE4, LOC100420011, INPP4B, LOC100887080, ESAM, ENSG00000255568, PTK7, GMDS-DT, ENSG00000264404, AC244517.9, AUH, NUTM1, LOXL3, ENSG00000278822, MADD-AS1, STX4, ZSCAN18, EEPD1, C1QTNF7, DCAF11, ODF2L, SUCLG2, PPM1K, ST3GAL2, SPECC1L-ADORA2A,
ALDH3A1, UBAP1L, PAXIP1-DT, ENSG00000235910, AOC1, ENSG00000261427, HYMAI, CACNB3, TMEM182, FAM43B, CTDP1-DT, GNG5, CAPN10, PCDH9, SYCE2, STC2, KDM1A, UMOD, B4GALT2, TNNT2, ZNF763, HPCA, BNC1, WTIP, UQCRH,
RMRP, ENSG00000244573, MAML3, ENSG00000226810, ENSG00000237004, ADAMTS7, TUFM, COMMD2, CC2D2B, BMP8A, AL080276.2, RING1, ATXN7L1, AC006296.2, CLK3, ENSG00000261811, FLNB, ENSG00000256986, ENSG00000271727, BCL2L2, AC011257.1, PSMC3, NTN4, TRIT1, RBCK1,
STXBP3, SH3TC2, AC087623.1, AC079949.2, ENSG00000240416, BAG2, LINC01359, TBC1D10A, ENSG00000186047, MIR4483, LOC105370792, ENSG00000253395, SEC22C, TBL3, CCL1, CCAR1, ENSG00000256514, HSPA1L, ENSG00000258777, HEY1, SPINK4, SCAF4, FBXO24, AC011676.1, ENSG00000279673,
SH3BP2, ENSG00000248374, ENSG00000215158, STXBP1, DTL, NFE2, RPS6KA2, ENSG00000258741, ZIC4, SAMD13, HTATIP2, RAD51AP1, TDRD3, ASB7, LY75, TMEM105, ENSG00000255642, HES5, ENSG00000270604, MT1E, ZNF48, SH2D3C, CEBPA, ZNF420, PDE3B,
VEZT, EBAG9, SLIT1, SLC60A1, CPEB1-AS1, UBE2I-AS1, DAPK2, HBP1, ESR2, MANSC1, AL596094.1, FCGR2A, PFN2, PPP1R1C, SERPINB8, MEST, RNA5SP471, TM9SF3, CALR, LINC02851, CARM1, GPR160, TIMM17A, GGTA1, PAICS,
YEATS4, UROS, TROAP, LINC00620, COMMD3, NAA35, TOMM7, GMEB1, COL9A3, FBXL14, ENTPD7, GAREM1, BCO1, RPL36P19, ZSWIM3, PRKCQ-AS1, RF02164, KLHL7, ENSG00000227775, ENSG00000249996, FBXO44, ATP5F1D, PYGO1, OSTF1, ZNF510,
RBBP4, APPBP2, RXRA, MAL2, ENSG00000267282, DECR2, LIX1L-AS1, INPP5J, TMEM18-DT, RUBCNL, TCEAL8, ZNF296, BCL6, CTNNBIP1, SNHG8, DDA1, ENSG00000273025, MGAT4A, CDK10, CDK17, AC068473.5, THAP6, LRIG2-DT, FUT1, LRRC37A6P,
VAV3, LEO1, GAS1, CIDECP1, SLC66A2, NISCH, NPTXR, ARTN, SNHG1, PCDH1, AC012451.1, FAH, FAM185A, B3GAT3, LINC01886, ENSG00000235035, RARS2, BDNF-AS, HAAO, ENSG00000243347, PEX26, PGGT1B, ZFX-AS1, PLA2G7, AHNAK,
SRP72, BRAF, AC245014.1, GBX1, ZDHHC16, MTIF3, ELFN1, ENSG00000258647, POU4F2, ENSG00000181135, LINC01614, SDC4, AC006115.1, DHX15, KTN1, ZKSCAN3, DICER1-AS1, KHK, ENSG00000279913, AL109614.1, RN7SKP289, PIK3R1, MIR4632, MAPK6, SLC7A5,
SMURF2, RNU6-998P, LINC02008, SLC25A33, FAM43A, OR51B8P, ALAS2, CHD4, MIR4710, RPL26L1, DEPDC4, ENAH, XPO1, CA8, IFRD2, TIGD3, LRIG1, Z99774.1, MARF1, PIK3C3, SNAPC4, AASDHPPT, TAL1, AC002456.1, CENPN,
IFT140, RIOX1, RNA5SP283, YTHDF1, UBE2O, LAMB1, ZNF767P, ENSG00000239455, TCAIM, EIPR1, MIS12, ENSG00000273179, MCL1, SCAMP4, KAT6B, CARD8-AS1, TMF1, SLC25A20, AC016405.1, CD151, PRPF38A, C8G, CDK5R1, SSRP1, Z82244.2,
COXFA4, BMP2K-DT, SLC30A1, ENSG00000214890, FAM8A1, HNRNPA3, TPM1, MRPS23, TSPAN10, CORO1C, DHRS13, COL22A1, VTRNA2-1, LIPG, AC144450.1, TPD52, RALYL, RNF13, TUFT1, RBPMS2, PENK, NHERF2, TMEM61, ZFAND4, STK25,
CDH13-AS2, DBF4, PRKD3-DT, AC040914.1, METTL21A, GGACT, SRPRA, NICOL1, ENSG00000255968, TTLL4, TANK, MPHOSPH10, AC147067.1, SLC5A6, ENSG00000251396, FANCB, NARF, RN7SKP114, TMEM184C, DYRK2, GOLGA8A, TRIM32, ENSG00000215790, CTCF, ENSG00000277142,
ERGIC2, PLAG1, AC020765.2, ENSG00000224786, ADAM19, ABCC5, SDHC, FLYWCH2, RAB6B, CSPP1, PDF, TBL1XR1, TF, LINC01694, MICOS10-DT, GFY, ANXA5, SAFB2, COQ7-DT, LOC124906209, DSG2, IKZF4, PIGO-AS1, RNU7-27P, PRKCB,
TMEM141, RALGAPA2, CIITA, VAPB, ENSG00000246560, CDS1, TRAPPC2B, LOC105372321, COPG1, ENSG00000237352, PRRG2, PGLS, CDKN1C, SGF29, NMRK1, CEMIP2, LOC100419960, GPALPP1, POGZ, ODF2, KBTBD4, AC007493.2, ECE2, AC003101.2, REXO2,
CCM2, GCKR, DNAH6, ARFGAP2, SMPD1, NIPBL, HNRNPA1, TMEM214, STUB1, ENSG00000260212, RNU6-1309P, RSAD1, SRP9, USF3, MED16, DUSP8, NOSTRIN, ENSG00000164053, NMD3, PDCL3P6, AC011466.1, BRD1, DNAH9, YKT6, ENSG00000271219,
LTN1, EPS8L1, EVX1, ENSG00000234272, NDRG1, DRG1, METTL17, ENSG00000230731, LNC-LBCS, PABPC1, CDIP1, TMEM161A, ADRA2B, SUPT16H, ZNF548, ZNF582-DT, ELOVL1, KIAA1958, STN1, TAF1B, RLN2, SULT6B1, REL, ENSG00000260350, CD101-AS1,
HMGB3P31, GOSR2, CT70, ARPIN, DNAL1, LINC00520, ENSG00000266865, NUTF2, FLOT2, DENND1C, RHOD, SMIM29, AKAP8, ZNF180, MALAT1, CTAGE11P, SNED1, TPBGL, PRRC2C, DDX10, HNRNPH1P1, ERP44, NRG3, FBXO10, AC097532.2,
NDUFB11, ART5, LINC01606, ENSG00000263020, NUDT16L1, ECI1, ENSG00000271361, PAX5, M1AP, STIMATE-MUSTN1, RNVU1-31, ENOSF1, ZNF586, LINC01703, SNX14, FCMR, ENSG00000267321, RPS17, LSM10, NAA50, ENSG00000187988, AC074032.1, TADA3, AL353708.1, ENSG00000230337,
SUN3, DESI1, NXPE1, ACAP3, ENSG00000275645, ENSG00000257488, NTHL1, TTC23, PMPCA, ALDH16A1, MATCAP1, FMNL2, ZMYM5, DNAJC27, CCDC159, PDIA5, MBTPS1, LYPLA2, DCTPP1, MIF4GD, ADH5, XRCC6, SORL1, VPS51P14, AL139412.1,
ZNF618, SPATA2, LINC01448, EME2, AL157786.1, GRIK5, MED20, SLC45A4-AS1, PEX16, ENSG00000270344, LINC01637, AP006621.4, KAT5, KBTBD8, Z98752.4, TAOK2, MERTK, ENSG00000276426, PARP6, USP43, GCLM, DENND2A, ENSG00000250129, ENSG00000282206, CCDC149,
ENSG00000282995, RNF167, MACF1, NDUFB6, RGS17, NAPEPLD, KRCC1, ZBTB38, ENSG00000275613, SAMD10, BTBD2, ST6GAL1, SYT17, ENSG00000253552, ENSG00000255267, RPL38, TUBA1B, ARFGEF1-DT, EPCAM, ENSG00000230834, RAD9A, ZKSCAN4, LRRC61, MARCHF7, SERGEF,
NUP50-DT, NPLOC4, GRB14, LRPAP1, C19orf81, TSTD3, CCDC28B, KPNA1, LINC00293, LARP4B, ENSG00000261039, PHF5A, ENSG00000227195, LOC124902847, LINC02395, G0S2, RHBDD1, IRS1, H2BC6, ERLIN2, TMCO6, ENSG00000271421, NFATC3, RAB4A-AS1, DIDO1,
EDRF1, SERINC4, RPL31, ENSG00000230457, ENSG00000273724, C16orf54, ITPRIPL2, KRT15, ACOT9, MACROD1, AKR1A1, ATP6AP2, DYNLT2B, EIF4A1P4, AC015912.3, BRINP1, TMEM50B, GGT1, MT2A, Y_RNA, COX17, RPL17P31, MYPOP, APOE, SOX12,
SLC36A4, CMPK2, CHRAC1, LOC124904890, TBL1X, TMEM97, ENSG00000244230, COQ10A, PHF19, C2CD2L, ENSG00000223799, ATF4, GEN1, NME2, MICAL2, CLK1, ILF3-DT, MINDY1, POLR2C, HPGD, PYURF, FKBP3, AC005696.1, AREL1, ZNF24,
AC008667.1, IGHV3-73, LINC02983, KCNQ1, TRA2B, IGF2R, AK2, AC069148.1, BTG2-DT, RFX1, PABPC4, ENSG00000227038, DYNLL1, LIFR-AS1, ENSG00000257800, GUSBP11, PMS2P7, ENSG00000272524, NOMO3, PRKDC, ENSG00000260519, AC018730.1, DAP3, LOC390282, RNA5SP155,
COX5B, BPGM, ENSG00000276805, HAO2, IQGAP3, LOC101928525, RSBN1L, SOD2, DHX38, MYEOV, IQCN, ENSG00000265743, RAB11FIP5, SNRPE, CHCHD5, HYCC2, ENSG00000234699, STK17B, ITPA, SEC14L4, ENSG00000105793, TADA2B, ATL3, ARMCX5-GPRASP2, RN7SL167P,
TMEM14B, CRACR2A, KDF1, LPAR1, ING1, ZNF595, UBXN7, HNRNPUL2-BSCL2, MYO1C, ENSG00000258077, CCDC22, TSNAXIP1, AC064801.1, MFSD2B, AL034428.1, POLR3E, CTSD, ENSG00000253410, C5orf22, RAB27A, ENSG00000227543, SNORA13, WIPF2, KIF3A, HGS,
KCNMB4, MTX1, RBM14, RCC1, BCAS1, NIBAN2, EIF1AD, MFN1, FBXO15, H2BC21, UGT1A12P, AP001619.1, ENSG00000213205, MAFK, ENSG00000278986, GAK, RPS6KC1, EMC4, SERPINI1, NFATC4, OGFRL1, SIRT5, CPSF4L, ENSG00000264772, CDC40,
HECA, MPHOSPH9, AGPAT4, ENO3, ENSG00000216775, PPP3CB-AS1, ENSG00000254225, AGK, NOAZFP, FDPS, BCL2L11, PLEKHA2, USP53, NBR1, FAM187A, NRIP3-DT, GLB1, P2RX4, IKBKB-DT, FKBPL, ARL5C, AC073046.1, PSMD14-DT, OCRL, ENSG00000255292,
hsa-mir-423, ZBTB25, TEAD2, SCHIP1, SPCS3-AS1, WAPL-DT, FAF2, MCMDC2, DNAJC6, DIP2A, ENSG00000235253, ENSG00000279755, PKD1P6, SH3BP5-AS1, INO80B, NMNAT1, LEPROTL1, ADD3, HDAC4, AC079834.2, SART1, PTPDC1, PGS1, SAAL1, GMNC,
RNVU1-27, SMG6, ENSG00000279322, ENSG00000254483, CLPP, TJP2, BNIP2, LINC00929, SLC25A15, DSTYK, MAP6D1, RPS12P15, GYG1, PDXP-DT, MIR31HG, PLA2G2C, CD68, RIMKLA, DOCK8, SACK1D, NPW, AC007405.2, RN7SL1, ENSG00000258924, ZNF432,
RBMS1, SKIL, LOC105375556, NECTIN1, OSBPL7, ESCO2, Z99572.1, HSBP1L1, ENSG00000236035, DPYS, IGHE, PITPNC1, CUL5, LINC00624, ZNF664, BCL11A, MIR4482, AC006037.1, MAP2K5, ENSG00000229421, RGPD3, DIRAS1, HMCES, AC027228.2, NRP2,
TOX2, NDUFB8, PRCC, RGL1, NKX6-1, AL137784.2, BTF3P6, MEPCE, MIR4519, HSD17B7, GABARAPL1, PJA2, SPATA24, SLC25A17, INSC, FTX, FAM149B1, PSMC4, SNHG12, CCHCR1, MRPS30-DT, GUCY2C, MKNK2, ENSG00000277502, ENSG00000273472,
AC013394.1, ONECUT1, CPSF1, ABHD17A, HYPK, PDCD6IPP2, H2BC14, AC009118.2, ZSCAN32, MVB12B, CHIC1, TAS2R60, TAX1BP1, SKIC3, ARHGEF1, PLCG1-AS1, DAZAP1, FLNA, C6orf62, AKT1S1, CCDC69, EML2, BCAR1, ROBO3, CCDC117,
SLC25A29, ACTA2, YEATS2, AL355490.2, BRAT1, FAM177B, SNAI1, CEP76, MIR5093, ENSG00000270982, PRIM1, CROT, REV3L, NBR2, GRN, PRKCI, EIF3LP1, FAM151B, ALDH1L1, BNC2, FENDRR, ENSG00000248121, MRPS15, AL109976.1, ENSG00000230641,
ENSG00000183586, HRCT1, ZNF571-AS1, SPTB, RPL37A-DT, C9orf163, GINS4, SPTBN1, SESN2, HOXA3, SLC3A2, NELFCD, GMPS, DERL3, RIBC2, BCL7B, NRAV, COL25A1-DT, BX119904.2, NPRL2, TBCB, SYNE1, FBRS, AC090912.1, ELP3,
DDX41, MINAR1, LINC02791, AAR2, H2AZ2, GDF15, ENSG00000272438, WDR35-DT, ENSG00000225638, TSPAN9, ABCB10, NELFA, ENSG00000230372, NEBL, CRACD, TOB1-AS1, INPPL1, ENSG00000275675, AL359182.1, EIF4ENIF1, HROB, BANP, ARHGEF25, DEPDC1B, MBNL1-AS1,
KDM2A, GLYCTK, FNBP4, TTC16, LINC00297, ENSG00000229970, KDSR, TIPE1, ZBED5, DPH3, STMND1, TMEM14B-DT, CCNB1IP1, DNAJC17, MAGEB10, DPY30, TAF11, RNF19B, XIAP, STYX, MITD1, PIPOX, MRPL10, DGCR2, TSHR,
ENSG00000248101, LINC02710, RPL13, MIR4427, BRINP3, C6orf141, TNFSF9, CAP1, ENSG00000275515, TMEM255B, SIL1, VSX1, TSEN34, TMEM14A, ENSG00000204872, ENSG00000259066, BHLHE41, ENSG00000255198, PUM3, MTARC2, PDHX, XRCC1, GACAT3, GIMAP1, AC104113.1,
MDM4, STK31, LTBP1, LINC01090, GATB, MRPS18C, PLBD1-AS1, NFYA, SYCP2L, GNPTAB, NTAN1, AGPAT5, SLC39A6, RRP1, ASAP3, SERTAD2, BUD23, CATSPERD, ENSG00000234800, MBOAT2, ENSG00000004866, C2orf76, RIC8B, DCTN6, TAF10,
LOC105375115, ENSG00000225558, ZMYM6, VLDLR, ARAF, ENSG00000259192, PPCDC, FAM204A, AL512604.3, ENSG00000247735, ENSG00000280734, ENSG00000236459, GADD45G, LRP8, TMEM242, ATP7B, COQ5, GPT2, C14orf93, WBP11P1, TTLL9, KTI12, TERF2, RWDD2A, ENSG00000250656,
POMT1, XPO7, LOC100287290, UAP1L1, MAP3K13, DDX6, GEMIN8, ENSG00000251301, AC006116.9, GIPC2, GTF2IRD2B, SLC27A4, ENSG00000199883, NME3, ENSG00000237460, DROSHA, GATM, ENSG00000259699, MSH5-SAPCD1, RAB27B, AMT, LINC00926, TMEM216, RSRP1, PLCH1,
PROCA1, ZNF25-DT, PKIA, SLC35D2, LIN28B, ABCC12, KCNB1, ARHGEF40, ENSG00000253912, S100A14, ALKBH1, TUBB3, AC018653.3, MIR153-1, NEK3, TJAP1, ZNF12, PDCD5, SMIM23, MIR633, C3orf80, PSMA3-AS1, NUDT1, MED28-DT, CPSF6,
ZNF260, SCARNA17, PARAIL, G6PC3, SIK3, ENSG00000268266, FBXL2, DRC9, SOAT1, PSMF1, ACY1, MRPL18, AC023509.3, VAV1, SPART, NCAPH, ANGEL2, RNF14, PGM2, MED17, ETNK1-DT, ENSG00000244879, USP6NL-AS1, ZNF213-AS1, NRL,
BACH2, EIF2S1, ADAM18, AL133320.2, MRPS31, ENSG00000228175, CACTIN-AS1, CASP9, RNA5SP489, GLRX3, GFPT2, USP3-AS1, AC011815.1, SDHAF3, WSB2, PRR7, ZNF322, GAS1RR, RNU6-118P, MRPL46, PTTG1, ENSG00000256108, CRK, RPL8P3, ENSG00000259003,
PLA2G4F, PLCL1, ENSG00000234871, ARMC2, ENSG00000273961, SNORD16, ABHD3, LMTK3, RINL, GTF2A1-AS1, TSNAX-DT, SAMTOR, RBM45, AHR, AC009061.1, TUBG2, MTCL2, SLC35E3, ZNF787, RIC3-DT, MAFB, RRS1-DT, FKTN, PPP2R5B, LNCOC1,
RPS4XP10, DNAAF10, ACACA, NR2C1, FHDC1, DYNLL2, TLR1, ENSG00000271418, DRAXIN, ASB8, NPC1, SELENOOLP, CCNB1, AC010336.1, ENSG00000277406, TUBA3FP, EVI5, LIG1, TPK1, GTF3C6, KCTD2, SEC61B, ANKFY1, TLE1-DT, ENSG00000224962,
DBIL5P2, ATE1, DNTT, HS6ST1, SERPINB6, MAPK8, TUBB4B, SNORD25, LINC01215, GSTK1, DYNLT5, RNF187, ZNF264, RPL35A, ENSG00000280187, AL157400.5, GUSBP2, ERC2, IFNA14, HSDL2, C7orf25, PKN1, MTURN, ELFN2, ENSG00000106540,
EN1, GLUD1, NTN3, ENSG00000257052, NDUFAF3, CYCSP5, LRRC63, NUAK1, ZNF146, SLCO4C1, FSCN2, COL4A5, CFAP74, CCT8, USP11, FERMT2, ENSG00000280426, TLCD4-RWDD3, MADD, BIN1, ARHGEF16, IK, TIMP2, PDE11A-AS1, NLRP1,
ABI2, ENSG00000283023, USP49, MYO1B, SEPTIN5, ALMS1, EIF3K, IGFBP4, RC3H2, TRAPPC8, TSPAN5, VAT1, TDP2, ENSG00000225850, TMEM67, IDH1, PRRT4, TRMT61A, TYW1, PIAS1, TMEM9B, VAPA, LOC105372558, ENSG00000283201, DDX19A-DT,
SLC25A43, GDNF, KLHL6, PDPR, SLC35D4, ABCB8, SOX11, MOB1B, DCPH1, ZNF789, RNA5SP532, RAD51, G3BP1, ELOVL7, ENSG00000272146, ARIH1, LRRC8A, AC006483.2, SEMA5B, AL031432.3, FOXN3-AS1, KIN, APPL2, ENSG00000248930, GLCCI1,
AC068389.2, MTSS1, TRIB1, ENSG00000260173, FZD4, RNF227, BRI3, ERO1B, NCK1-DT, AC093424.1, ENSG00000261420, GS1-24F4.2, SLC38A10, USP20, MIR762HG, RNA5SP129, GMCL1P2, CHILL1, SH3RF3, ENSG00000244036, SNAPIN, ASTN2, ISLR2, AL731566.3, CLN6,
FLJ46284, TMEM150A, TRIM26, LOC124904411, LINC01963, RAB8A, ENSG00000249572, DNAJA2-DT, STRIP1, CXADR, MYL6B, MAMLD1, ZFHX2, ENSG00000243024, PPP2R5E, VPS37D, CDKN2C, WARS2, TIRAP, HIPK1-AS1, TPM3, ALG12, COA4, MAPRE3, FN3KRP,
PCNT, UGT1A7, ENSG00000228776, MAP2K1, AL356859.1, IMMT, VASH1, ADGB-DT, MTMR14, SMIM20, AOPEP, GASK1A, CD33, EFTUD2, WDSUB1, PITX1-AS1, FRG1-DT, GAA, ENC1, GPBAR1, IARS1, USP3, TRAF3IP2-AS1, LRRC8B, ENSG00000235617,
MAP4K3-DT, AL353771.1, FOXRED1, MGST3, DCLRE1A, MTERF3, ENSG00000258948, MCTS1, ENSG00000270503, ELF1, ZNF639, ENSG00000223734, ASPSCR1, TMEM266, PF4V1, CUX1, CZIB-DT, CEP170B, GNG12, ENSG00000258529, LHX1, EXTL3, ENSG00000180385, COPS4, MTUS1-DT,
TADA2A, CBLB, SRM, SF3B1, TCN2, H3C12, CLDN7, CHST7, ALG10, ZNF641, ENSG00000279940, ZNF248, ACAP2, TPM3P9, GRAMD1B, AMER1, NETO2, RRM2, F11, AP4M1, AP000692.2, CEP83-DT, RHOBTB2, FPR2, PHLDA3,
AL583804.1, FXN, LGR6, DNAAF19, ENSG00000280104, YTHDF2, PDK3, TCF7L1, PSMG2, TRDD3, CORO7, ACP6, GORASP2, ZNF605, ENSG00000223797, ZNF652, PPP2R3C, LMAN2, ZNF829, TRIM28, SLC9A1, ZNF563, NSD1, PDCD6IP, RMP64,
KCNJ10, GAS6-DT, WDPCP, LOC100130714, WDCP, PGM3, LINC03146, LOC102723324, ANAPC7, LINC01089, ENSG00000258507, STAT2, CEP83, ACP3, STK35, CYB5R3, ATP6V1B2, HPCAL1, TRIM25, SCAND1, NHEJ1, RNU5B-1, LINC02310, PCSK7, MIF,
NAV2, ENSG00000251583, KCNS3, EIF1AY, MSX1, ENSG00000280152, GAMT, CDC123, ZNF391, C10orf88B, LINC03099, LRRC42, EEF1B2P5, ENSG00000235058, ZNF684, GUCY1A1, CHAC1, QSER1, NDST2, RTF1, ZNF876P, ZNF557, PTPRK, OS9, USP14,
MMD, TPST1, AP2A2, DCLK1, TBC1D8, SLC12A9, MAP1LC3A, RNU1-72P, PURG, URAHP, TOE1, NFKBIZ, BMPER, ZNF543, FAM135A, CSRNP1, OBSL1, TDRKH-AS1, TGM5, TMEM74B, SLC46A3, C8orf44, HSPBP1, PPP4R3A, ZSCAN22,
PDLIM2, AMOT, ENSG00000251366, MIR200CHG, HDHD3, VSTM2L, ADGRE3, FASTKD2, C11orf97, TRAM2, WDR5B-DT, HECTD4, SHMT2, TMX4, SLC38A2, UBE2G2, KRAS, FCF1, POGLUT3, ATP6V1H, MARVELD2, MTRES1, ITPR3, ENSG00000221990, IPO7,
ACTR2, ACO2, AC120498.9, WDR31, LCE1C, UBR2, AGBL5-AS1, ZC3HAV1L, ENSG00000267417, VWA8-AS1, KCNIP1, ENSG00000183055, TNFRSF10D, ENSG00000270598, NACA, LIF-AS2, AL592494.2, RN7SL636P, UBTF, LINC02860, AC005086.2, CLDND1, ENSG00000267692, RPUSD3, CMPK1,
PCYOX1, RN7SKP209, ENSG00000214264, AC080129.1, IL1R1, ANKAR, H2AC12, HEBP2, ADCY6-DT, ENSG00000184012, SLC2A10, IL13RA1, AC063977.6, LOC100506235, AL354872.2, AL137856.1, AL356019.1, NCK2, HDAC3, ENSG00000254678, FUBP1, FO393419.2, ILRUN-AS1, ENSG00000240063, PSMA1,
MED10, MIR762, ZGPAT, NRROS, SDSL, ITPKA, AKT3, ZNF461, AL445223.1, ENSG00000181222, ENSG00000249540, ANKRD13C-DT, RTF2, ENSG00000226938, PLEKHN1, RPL22L1, TMC4, LYPD5, SKOR1, C12orf76, GTPBP2, MIR345, ENSG00000254114, CAGE1, MBD4,
CACNA2D2, THUMPD3, ZNF561-AS1, PRELID3B, CGGBP1, ENSG00000277867, MORC3, CCPG1, BCRP8, SLC43A2, TDRD10, TTC8, CNP, RNU6-600P, FEZ2, ATP10D, HEBP1, ENSG00000228043, ENSG00000227755, HSPE1-MOB4, COX20, MICU3, MTMR9LP, GGCX, PGBD5,
BOLA3-DT, NUP153, AC006299.1, ENSG00000237453, TCHP, RUVBL1, AL358472.3, MYLK3, CDK1, TRD-AS1, GTPBP6, C12orf56, RCHY1, DENR, FAM86KP, AL451007.2, NCS1, PLA2G4E-AS1, ZSWIM4, EIF4G1, DOCK9, SLC25A48, TRPC1, ENSG00000233797, WAPL,
SAV1, BMS1P4, DHTKD1, ASTE1, MIR4470, SMARCC1, TAF9, TMEM87B, MTHFD2L, ACOT1, LOC124900589, SPCS2P1, BOLA3, SLC52A3, ENSG00000228261, TMED5, ENSG00000250529, CAPS2, RERE, AKAP13, LOC105369167, LEF1-AS1, RASSF1-AS1, EPHB4, ENSG00000266364,
STX12, SPATA4, LOC105370941, ZNF331, AC104123.1, RAB4B, R3HDM4, THOP1, TRIM41, USP27X-DT, NACC1, RASSF8, AC018648.1, ENSG00000231909, CCNY, ENSG00000259363, ZBTB17, PRX, UBQLN1, STAG3L5P, ANKEF1, KIFC3, AP3M2, ENSG00000249485, FZD4-DT,
POLR2J2-UPK3BL1, ZNF250, ENSG00000229766, PGAP4, ZNF169, MIR6821, PHKG1, ACTN4, CNOT3, COPS9, ENSG00000270136, PXN, DNAH12, PCOLCE, MAP3K4, SNORA36C, TLE3, IFNAR2, TXN, ENSG00000213549, KIF13A, RHOB, SUMF2, METTL13, MIR3936HG,
DHFR2, SFSWAP, ERMAP, DUSP12, GHR, NOL12, BCDIN3D-AS1, ENSG00000236813, ENSG00000280916, MAN2C1, DCAF6, SPC25, AL136982.7, PODNL1, PLXND1, AC092142.2, TUBE1, CHPF, PRAC2, SNORA71D, MRPL58, TLE4, ENSG00000279259, LEMD1, ACBD4,
TSTD2, MPC2, ENSG00000280032, FSCN1, KDM4D, AC011455.1, CLDN3, RAMP1, PCBD2, ZNF724, DNMT3A, TVP23C, CPQ, TXNDC12, PADI4, ZIC1, SESTD1, ZNF691-DT, TMEM253, CENPH, AL591845.1, RPL9, ENSG00000235105, PPP6R2, SLC2A1,
MESTP3, LMNB2, SLC26A1, CYP4F11, ZNF32, CCNE1, ATL1, OAZ3, TRMT112P5, KLF3, EXOSC2, MAP2K4, ENSG00000213279, ENSG00000200084, DVL3, TMC6, JADE2, TRPM8, DGKZ, HIC1, RNF126, SARM1, KCNC4-DT, ENSG00000235354, BARX2,
CLTCL1, RADX, SDHB, ENSG00000264662, RBP1, RPS6KL1, ENSG00000256825, PIGC, NR2F1, MAP1LC3B2, CCDC116, ENSG00000257303, ENSG00000230607, AC135050.5, ARHGEF5, AC096772.1, CAPN1-AS1, LOC124904544, ENSG00000272677, FAM168A, CDK13, ZBTB35, LHFPL2, PEDS1-UBE2V1, CDKN2A,
TLL1, IFT54, TMEM35B, VDAC3, ENSG00000229067, CDCA7, FHL1P1, RN7SKP37, FOSL2, CMBL, CHIC2, ENSG00000271855, MED29, RNU6-2, HNF4G, ARHGAP31-AS1, AC134772.1, ENSG00000233529, SMIM2-AS1, ISM2, LL0XNC01-250H12.3, ETV4, ENSG00000261611, CANX, MTA3,
ENSG00000279520, KDSR-DT, NHP2, FASTK, CDK5, EOLA2-DT, NHERF1, LAMP1, ENSG00000261242, PARGP1, LRRC37A7P, MYO7B, FAM111A, LOC105376060, ENSG00000229388, SLC25A27, GTF3C2-AS2, TMEM54, ENSG00000249249, USP28, ENSG00000233509, WTAP, LINC01849, ABCF3, MAP2K3,
AL023806.1, SYNE2, CDV3, ENSG00000230955, LINC00958, TMEM175, SNX8, SMIM19, MYH7, AC005785.1, MAPKAPK5-AS1, ENSG00000280649, MGAT5, ENSG00000264148, DRD4, AC015631.1, HEXA, NEDD4, COL9A2, DPH2, STK3, SNORD24, NOX5, PRKD1, TMEM161B,
RHEX, ENSG00000236617, MIR4520-2, DCUN1D2, SLIRP-OT1, MORF4L2, PLCB3, TRIM59, NCDN, IBTK, DAAM2, DHCR7, TYW3, SCARNA16, SMIM5, ENSG00000225358, LSM5, LYRM9, POU6F2, ENSG00000203761, MAFA, MYL12B, ENSG00000272772, ATP6V0D1-DT, AC010719.1,
LAP3, PARD6G-AS1, AC006157.1, PPP1R9B, GXYLT2, LINC01961, CDC37L1, TMCO4, RAD18, AC010198.1, DCUN1D5, ENSG00000272525, PNOC, MIR4450, GFOD3P, MIR4999, LRRC37B, NCOR1, CPOX, SPAG8, USP39, MKX, PARP3, MICALL1, TMEM245,
ARPC4-TTLL3, ENSG00000262271, CARMIL1, CKAP5, CAPN2, PREX1, ENSG00000250519, ADGRG3, CAPZB, CYTH1, ENSG00000255339, PRKY, MORC2-AS1, ZFHX4, SMAD6, LRRC8E, SCYL3, ENSG00000231547, NIBAN3, ENSG00000258359, IPO5, ENSG00000236118, TNFAIP8, JKAMP, AC124067.1,
ENSG00000260148, ENSG00000279144, TSSC2, TTC5, DPP9, MIR6851, MSH3, SC5D, DLEU2, RNF111, ENSG00000282502, OTUD7A, VWDE, AC242426.3, TRAM2-AS1, TSSC4, DNAAF8, GARS1, SEPTIN1, SNORA40B, CFAP57, HLA-DMA, SLC7A8, MTLN, AL133346.1,
ENSG00000250500, PCGF3-AS1, SLC2A1-DT, UBAC1, RRP1B, PIK3CB, CSGALNACT2, ASB1, CEP250, AC079949.1, SOCS6, IL27RA, ATP6V1G2, ENSG00000256221, RBPJ, ENSG00000232925, MIR148A, GRM8, AP003680.1, POLE, ARF4, CAPN8, RSPH14, JARID2-AS1, RPS25,
TMEM210, PCNX1, CALN1, IER2, RIBC1, TCEANC, PHF20, BOD1, MYG1, BMS1P1, SLC9A3-OT1, WT1-AS, CCDC80, ERBB3, ITGA9-AS1, AC010997.5, MTRFR, FZD8, ENSG00000283411, LINC02525, CHST8, HEATR5A-DT, ENSG00000253213, PRAG1, TRIM24,
SMIM13, IFT172, ENSG00000178636, XRCC3, ARRB1, ZNF527, RHBDF2, AC004771.3, IRAK4, LINC02356, CELF1, FKBP4, PTHLH, EMC8, EAF1, ENSG00000239332, MTTP, AC118755.2, COP1P1, STAG3L3, UBE2D4, FLI1, MYBPC2, G2E3, AC025287.2,
ENSG00000245281, PANK2, ORC5, WARS1, S100A9, ENSG00000273167, ENSG00000274259, REL-DT, SLC43A1, ZNF487, ALS2CL, SEMA4G, AC022098.4, ENSG00000216621, CETN3, INPP5E, TMPPE, BSG, BEX1, THEM4, NSUN4, NSL1, ATF1, MRM3, WIF1,
LINC01564, GALNT4, AC091045.1, POM121L2, CATSPERT, CDH23, DPM3, FAM135A-AS1, SPMIP6, NUP188, LRMDA, EIF2S3B, MX1, DENND1B, CAPN14, IPPK, NVL, ENSG00000253385, MTND3P25, AC010266.1, EIF3I, SENP8, ENSG00000217495, ENSG00000231654, NRG2,
E2F6, SLC6A8, NPL, TNXB, ALOX5AP, EMD, ENSG00000228952, IGLV3-10, PLEKHG5, GPS2, PLXNA2, RWDD1, SLC7A5P1, HAL, GID8, MSANTD2, MTPAP, SLC34A3, PSD3, RBM12B, C16orf46, SYT12, ZNF232, ENSG00000225402, RILPL1,
SCG3, AC010327.5, RNF14P4, RAB10, LRP5L, KHNYN, AC108025.1, RPS24P5, VPS36, AC079298.1, CD164, AC233280.1, NPAT, EQTN, EIF3A, MKRN2, C11orf24, LINC02014, U2SURP, TENM3, ENSG00000272556, ATRN, DHRS9, MGLL, MIR203A
